# CCAR1

Organism: Homo sapiens
Source: Harmonizome dataset Pathway Commons Protein-Protein Interactions
Set type: interacting protein
Association: protein-protein associations from low-throughput or high-throughput protein-protein interaction data
Measurement: association by data aggregation

cell division cycle and apoptosis regulator 1.  (NCBI Entrez Gene Database, 55749)

Genes (1197):
A1CF, AARS1, ABCE1, ABCF1, ABT1, ACAD11, ACAT1, ACLY, ACO2, ACOT9, ACP1, ACSM3, ACTB, ACTC1, ACTN1, ACTN3, ACTN4, ACTR2, ACTR3, ADAMTSL4, ADD3, AFDN, AFF4, AGBL1, AGFG1,
AIFM1, AIMP1, AIMP2, AK2, AKAP1, AKAP8, AKAP9, AKR7A2, ALDH18A1, ALYREF, ANAPC5, ANKFY1, ANKHD1, ANKRD17, ANKRD30B, ANXA1, ANXA2, AP2A1, AP2B1, AP2M1, AP2S1, APEX1, API5, APOE, APRT,
AQR, ARF5, ARHGEF2, ARL2, ARPC2, ARPC3, ARPC4, ARRB1, ASB2, ASCC3, ASF1A, ASNS, ASPH, ATAD3A, ATG2A, ATIC, ATP5F1A, ATP5F1B, ATP5F1C, ATP5F1D, ATP5ME, ATP5PB, ATP5PD, ATP5PO, ATXN2L,
BARD1, BCAS2, BCLAF1, BICD1, BLVRB, BOLA2, BPIFC, BRD8, BUB3, BUD23, BUD31, BYSL, C19orf53, C1QBP, CACYBP, CAD, CAMK2G, CAMSAP3, CAPN1, CAPNS1, CAPRIN1, CAPZB, CASP10, CAVIN1, CAVIN3,
CBL, CBX3, CCDC106, CCDC124, CCDC86, CCNC, CCT2, CCT3, CCT4, CCT5, CCT6A, CCT7, CCT8, CD2AP, CDC16, CDC42, CDC5L, CDK1, CDK19, CDK2AP1, CDK8, CELF1, CELF2, CFAP410, CFL1,
CGN, CHCHD1, CHCHD3, CHD4, CHERP, CHLSN, CHM, CHMP2A, CHMP4B, CHTF18, CIRBP, CKAP4, CKAP5, CLASP2, CLCF1, CLIC1, CLPB, CLTA, CLTC, CNBP, CNN1, CNOT1, CNP, COASY, COL17A1,
COLGALT1, COPB2, COPG2, CORO1C, CPSF1, CPSF2, CPSF3, CPSF6, CPSF7, CPT1A, CRKL, CRYBG1, CSDE1, CSE1L, CSNK1A1, CSNK2B, CSTF1, CSTF2, CSTF3, CTNNB1, CTNND1, CTSD, CTSH, CTTN, CWC15,
CWC27, CWF19L1, CYCS, DAP3, DARS1, DAZAP1, DBN1, DBR1, DDOST, DDRGK1, DDX1, DDX17, DDX18, DDX21, DDX23, DDX27, DDX39A, DDX39B, DDX3X, DDX41, DDX42, DDX46, DDX47, DDX5, DDX50,
DDX54, DDX55, DDX56, DDX6, DECR1, DHRS2, DHX15, DHX16, DHX30, DHX38, DHX8, DHX9, DIAPH1, DIMT1, DIS3, DKC1, DLGAP4, DNAH1, DNAJC7, DNAJC9, DNALI1, DNM2, DNMT1, DNTTIP1, DPY30,
DRG1, DUS3L, DYNC1H1, EBNA1BP2, EDC4, EEF1A1, EEF1A2, EEF1B2, EEF1D, EEF1E1, EEF1G, EEF2, EFTUD2, EHHADH, EIF2S1, EIF2S2, EIF2S3, EIF3A, EIF3B, EIF3C, EIF3D, EIF3E, EIF3F, EIF3G, EIF3H,
EIF3I, EIF3K, EIF3L, EIF3M, EIF4A1, EIF4A3, EIF4B, EIF4E, EIF4G1, EIF4G2, EIF4H, EIF5B, ELAVL1, ELL2, EMD, EMG1, EML4, ENO1, EPB41L5, EPN1, EPRS1, EPS15, EPS15L1, ERH, ERLIN1,
ESD, ESF1, ESR1, ESR2, ESYT1, ETF1, EWSR1, EXOSC4, EXOSC5, EXOSC6, FAM120A, FAR1, FARP1, FARSB, FASN, FASTKD2, FBL, FEN1, FERMT3, FGFBP1, FHOD1, FIP1L1, FKBP4, FLG, FLNA,
FLNB, FLNC, FLOT1, FMR1, FN1, FOXK1, FSCN1, FTSJ3, FUBP1, FUBP3, FUS, FXR1, FYCO1, G3BP1, G3BP2, GALK1, GANAB, GAPDH, GART, GCN1, GEMIN5, GFAP, GIGYF1, GLRX3, GMPS,
GNAI3, GNB1L, GNB3, GNL2, GNL3, GOLGA3, GOLGA4, GOLGA7, GP1BB, GPKOW, GRB2, GRB7, GRWD1, GSN, GSPT1, GSTK1, GSTP1, GTF2B, GTF2E1, GTF2I, GTF3C1, GTF3C4, GTF3C5, GTPBP1, GTPBP10,
GTPBP4, GUF1, H1-1, H1-10, H1-2, H1-3, H1-4, H1-5, H2BC13, H3-3A, H3-4, H4C6, HACD3, HADHA, HADHB, HARS1, HARS2, HBA2, HBE1, HBG1, HBG2, HBZ, HCFC1, HCFC2, HDAC6,
HDLBP, HEATR1, HEATR4, HEXIM1, HEXIM2, HIP1, HIP1R, HK2, HKDC1, HMGA1, HMGB1, HMGB2, HMGB3, HNF4A, HNRNPA0, HNRNPA1, HNRNPA2B1, HNRNPA3, HNRNPAB, HNRNPC, HNRNPD, HNRNPDL, HNRNPF, HNRNPH1, HNRNPH3,
HNRNPK, HNRNPL, HNRNPLL, HNRNPM, HNRNPR, HNRNPU, HNRNPUL1, HNRNPUL2, HP1BP3, HPSE, HR, HS2ST1, HSD17B10, HSD17B4, HSDL2, HSP90AA1, HSP90AB1, HSPA1B, HSPA1L, HSPA5, HSPA6, HSPA8, HSPA9, HSPB1, HSPD1,
HSPE1, HTATSF1, IARS1, IFI16, IFT20, IFT54, IGF2BP1, IGF2BP2, IGF2BP3, IGF2R, IGHG1, IK, IKBKG, ILF2, ILF3, IMMT, IMP3, IMPDH2, INPPL1, IPO5, IPO7, IQGAP1, IST1, ITGA4, ITGA5,
ITGB1, ITSN2, KANSL3, KARS1, KATNAL2, KCNAB1, KCNAB2, KCTD12, KHDRBS1, KHSRP, KIDINS220, KIF23, KIF2C, KIF5B, KIFC1, KPNA2, KPNB1, KRI1, KRT1, KRT10, KRT16, KRT18, KRT19, KRT2, KRT6A,
KRT8, LAD1, LARP1, LARP4, LARP4B, LARS1, LAS1L, LDHA, LDHB, LGALS1, LIG3, LMNA, LMNB1, LONP1, LRPPRC, LRRC1, LRRC47, LRRC59, LSM1, LSM12, LSM14A, LSM2, LSM3, LSM4, LSM6,
LSM7, LUC7L, LUC7L2, LUC7L3, LYAR, LYPLA1, MACF1, MACROD1, MACROH2A1, MAP1S, MAP4, MAP4K4, MAPK1, MARCKS, MARK2, MARK3, MARS1, MATR3, MBNL1, MCM2, MCM3, MCM4, MCM5, MCM6, MCM7,
MDH2, MDM2, MDN1, ME2, MED1, MED10, MED11, MED12, MED13, MED13L, MED14, MED15, MED16, MED17, MED18, MED19, MED20, MED21, MED22, MED23, MED24, MED25, MED26, MED27, MED28,
MED29, MED30, MED31, MED4, MED6, MED7, MED8, MED9, MEMO1, METTL1, MGME1, MICAL3, MICU1, MIDEAS, MIF, MOGS, MON1B, MPHOSPH10, MPO, MRM1, MRPL11, MRPL12, MRPL19, MRPL44, MRPL45,
MRPL48, MRPL9, MRPS12, MRPS14, MRPS15, MRPS16, MRPS18B, MRPS18C, MRPS2, MRPS21, MRPS22, MRPS23, MRPS27, MRPS28, MRPS31, MRPS34, MRPS35, MRPS5, MRPS7, MRPS9, MRTO4, MSH2, MSH3, MSH6, MSN,
MTA2, MTDH, MTFMT, MTHFD1, MTHFD1L, MTREX, MYBBP1A, MYH10, MYH9, MYL4, MYL6, MYLK2, MYO18A, MYO1C, MYO3B, NAA15, NAA38, NACA, NAPA, NARS1, NARS2, NAT10, NBPF8, NCAPD3, NCBP1,
NCOA3, NDUFA2, NDUFS1, NDUFS3, NELFA, NELFB, NELFCD, NELFE, NME1, NME2, NMT1, NOA1, NOB1, NOC3L, NOC4L, NOLC1, NONO, NOP14, NOP16, NOP53, NOP56, NOP9, NPM1, NQO1, NRIP1,
NSRP1, NSUN2, NTPCR, NUCLEOLIN, NUDC, NUDT21, NUP155, NUP188, NUP205, NUP210, NUP214, NUP93, NUSAP1, NXF1, P4HB, PABPC1, PABPC1L, PABPC3, PABPC4, PABPC5, PABPN1, PAFAH1B3, PAICS, PARP1, PAWR,
PBRM1, PBXIP1, PCBP1, PCBP2, PCM1, PCMT1, PDCD10, PDCD6IP, PDHA1, PECR, PEG10, PEG3, PELP1, PES1, PFDN2, PFKP, PFN1, PGAM5, PGD, PHB2, PHF3, PHF5A, PHGDH, PI4KA, PICALM,
PIK3R2, PIK3R4, PIN1, PIP4K2A, PKM, PKP3, PLEC, PLK1, PLOD1, PLOD3, PLRG1, PMVK, PNN, PNO1, PNP, PNPLA6, POLD1, POLD2, POLD3, POLDIP3, POLG2, POLR1A, POLR1C, POLR1G, POLR2A,
POLR2B, POLR2C, POLR2D, POLR2E, POLR2F, POLR2G, POLR2H, POLR2I, POLR2J, POLR2K, POLR2L, POLR3A, POLR3C, POLR3D, POLR3E, POLRMT, POP1, POP4, POP5, PPA1, PPIA, PPID, PPIG, PPIH, PPIL1,
PPP1CA, PPP1CB, PPP1CC, PPP1R10, PPP2R1A, PPT1, PRDX2, PRDX3, PRDX4, PRDX6, PREPL, PRKCI, PRKDC, PRKRA, PRMT1, PRMT5, PROSER2, PRP4K, PRPF19, PRPF3, PRPF31, PRPF4, PRPF6, PRPF8, PRPH,
PRRC2A, PRRC2C, PSMA1, PSMA3, PSMA4, PSMA5, PSMA6, PSMA7, PSMB1, PSMB2, PSMB6, PSMC5, PSMC6, PSMD1, PSMD11, PSMD12, PSMD13, PSMD2, PSMD3, PSMD9, PSME3, PSPC1, PTBP1, PTBP3, PTCD3,
PTGES3, PTPN11, PTPN23, PTRH2, PUF60, PUM1, PUS1, PUS7, PUS7L, PYCR1, PYCR3, QARS, QKI, RAB10, RAB35, RAB5C, RAC1, RAC2, RACGAP1, RACK1, RALY, RAN, RANBP1, RAP1B, RAP2B,
RARS1, RARS2, RASAL3, RAVER1, RBBP4, RBM10, RBM12, RBM14, RBM15, RBM17, RBM19, RBM22, RBM25, RBM26, RBM27, RBM3, RBM39, RBM4, RBM42, RBM43, RBM47, RBMX, RBMXL2, RCC1, RCC2,
RECQL, RECQL5, RFC1, RFC2, RFC3, RFC4, RFC5, RMC1, RMDN3, RNF113A, RNMT, RPA1, RPA2, RPA3, RPF2, RPL10, RPL10A, RPL11, RPL12, RPL13, RPL13A, RPL13AP3, RPL14, RPL15, RPL17,
RPL18, RPL18A, RPL19, RPL21, RPL22, RPL23, RPL23A, RPL24, RPL26, RPL26L1, RPL27, RPL27A, RPL28, RPL29, RPL3, RPL30, RPL31, RPL32, RPL35, RPL36, RPL36A, RPL36AL, RPL37, RPL38, RPL3L,
RPL4, RPL5, RPL6, RPL7, RPL7A, RPL8, RPLP0, RPLP1, RPLP2, RPN1, RPP30, RPP38, RPS10, RPS11, RPS12, RPS13, RPS14, RPS15, RPS15A, RPS16, RPS17, RPS18, RPS19, RPS2, RPS20,
RPS21, RPS23, RPS24, RPS25, RPS26, RPS27, RPS27L, RPS28, RPS29, RPS3, RPS3A, RPS4X, RPS4Y1, RPS5, RPS6, RPS7, RPS8, RPS9, RPSA, RRBP1, RRP12, RRS1, RSL1D1, RTCA, RTCB,
RTRAF, RUVBL1, RUVBL2, RXRB, S100A10, S100A7, S100A8, SAR1B, SARS1, SART1, SART3, SCAF11, SCAF4, SCAP, SCN1A, SCRIB, SDCBP, SDHA, SDHB, SEC23B, SEC24B, SEC24C, SEC31A, SEC61B, SEPTIN7,
SEPTIN9, SERBP1, SF1, SF3A1, SF3A2, SF3A3, SF3B1, SF3B2, SF3B3, SF3B4, SF3B5, SFN, SFPQ, SGPL1, SHCBP1, SHMT2, SIN3A, SIPA1L2, SIRT7, SLC1A3, SLC25A3, SLC25A5, SLC2A1, SLC3A2, SLC7A6,
SLIRP, SLTM, SMARCA4, SMARCA5, SMARCAL1, SMARCC1, SMARCC2, SMC1A, SMCHD1, SMN2, SMTN, SMU1, SMURF1, SMURF2, SND1, SNRNP200, SNRNP70, SNRPA, SNRPA1, SNRPB2, SNRPC, SNRPD1, SNRPD2, SNRPD3, SNRPE,
SNRPF, SNU13, SNX3, SOX15, SPATS2L, SPRR1B, SPTBN1, SREK1, SRM, SRP14, SRP9, SRPRA, SRPRB, SRRT, SRSF1, SRSF11, SRSF2, SRSF3, SRSF4, SRSF5, SRSF6, SRSF7, SRSF9, SSB, SSBP1,
SSR1, SSRP1, STAT5B, STMN1, STOM, STON2, STRAP, SUB1, SUMO2, SUMO3, SUPT4H1, SUPT5H, SUPV3L1, SYK, SYMPK, SYNCRIP, SYNE1, SYNGAP1, TAF15, TAGLN2, TARDBP, TARS1, TARS2, TBC1D15, TCERG1,
TCOF1, TCP1, TDRD5, TECPR1, TECR, TEX10, TFAM, TFB2M, TFPI, TFRC, THBS1, THOC6, THRAP3, THUMPD1, TIA1, TIAL1, TJP1, TJP2, TLN1, TMEM109, TMEM214, TMLHE, TMPO, TNPO1, TOGARAM1,
TOMM34, TOP1, TOP2A, TOX4, TP53, TRA2B, TRAP1, TRIM24, TRIM25, TRIM28, TRIM29, TRIM55, TRIM63, TRMT112, TRMT2A, TRMT6, TRMT61A, TSLIG2, TSLIG3A, TSLIG3B, TSN, TSR1, TTC9C, TTLL12, TTN,
TUBA1C, TUBA4A, TUBB, TUBB4B, TUBB6, TXN, U2AF1, U2AF2, U2SURP, UBA52, UBAP2L, UBB, UBC, UBE2M, UBE2NL, UBL4A, UBL5, UBR4, UCK2, UFL1, UHRF1, UPF1, USP10, USP39, USP7,
UTP14A, UTP18, UTP3, VAMP8, VAPA, VARS1, VARS2, VASP, VCAM1, VCL, VCP, VDAC1, VDAC2, VIM, VTA1, WDR18, WDR36, WDR62, WWTR1, XAB2, XPO1, XPO5, XRCC1, XRCC5, XRCC6,
XRN2, YARS1, YBX1, YES1, YTHDF1, YTHDF2, YTHDF3, YWHAB, YWHAE, YWHAG, YWHAQ, YWHAZ, ZC3H11A, ZC3H15, ZC3H4, ZC3HAV1, ZCCHC3, ZCCHC8, ZFP91, ZFR, ZNF787, ZYX

Link: http://www.ncbi.nlm.nih.gov/gene/55749
